Organism: Caenorhabditis elegans
Source: Alliance of Genome Resources curated wild-type expression

Genes expressed here (5):
- lin-12 (lin-12/Notch intracellular domain): (Nematoda Life Stage, in situ reporter) PMID:8647389
- fozi-1 (Formin-homology and zinc finger domains protein 1): (Nematoda Life Stage, immunohistochemistry) PMID:17138663
- let-381 (Forkhead box protein F): (Nematoda Life Stage, immunohistochemistry) PMID:20335356
- hlh-8 (Twist-related protein): (Nematoda Life Stage, immunohistochemistry) PMID:9716413; (Nematoda Life Stage, in situ reporter) PMID:9716413
- mls-2 (Homeobox protein mls-2): (Nematoda Life Stage, immunohistochemistry) PMID:16107479

Structure: M.drp
post-embryonic cell of pedigree M.drp
Identifier: WBbt:0007173
Parent terms: is a post-embryonic cell
